neurodevelopmental disorder with seizures and joint laxity
Rattus norvegicus, Alliance of Genome Resources disease annotations

An autosomal dominant intellectual developmental disorder characterized by global developmental delay, impaired intellectual development, seizures, joint hypermobility, hypotonia, macrocephaly, and failure to thrive that has material basis in heterozygous mutation in the RNU5B-1 gene on chromosome 15q22.

Identifier: DOID:0070817
Synonyms: NEDSJL
Parent terms: is a autosomal dominant intellectual developmental disorder; is a epilepsy; is a Joint Instability
Evidence codes: IEA electronic annotation

Associated genes (1):
- Rnu5b1 (RNA, U5B small nuclear 1): implicated via orthology, IEA based on RNU5B-1 (Hsa)
